protease inhibitor complex
Gallus gallus, Gene Ontology annotations

A heterodimeric protein complex that contains a protease inhibitor and a protease; formation of the complex inhibits protease activity.

Identifier: GO:0097179
Parent terms: is a peptidase inhibitor complex
Child terms with annotated genes: serine protease inhibitor complex (1)
Aspect: cellular component
Evidence codes: IEA electronic annotation

Genes annotated directly (2):
- MMP2 (matrix metallopeptidase 2): part of, IEA
- BIRC8 (baculoviral IAP repeat containing 8): part of, IEA

Further genes annotated to more specific terms (1):
PLAT
